Organism: Rattus norvegicus
Source: Rat Genome Database, Mammalian Phenotype annotations

Genes whose perturbation gives this phenotype (3):
- Apoe (apolipoprotein E): PMID:30796231
- Lep (leptin): PMID:22948215
- Lepr (leptin receptor): PMID:26537785

Phenotype: increased circulating LDL cholesterol level
greater amount in the blood of the lipoprotein:cholesterol complex that transports cholesterol out of the arteries and around the body, for use by various tissues in normal bodily functions
Identifier: MP:0000182
Synonyms: elevated circulating LDL cholesterol level
Parent terms: is a abnormal circulating LDL cholesterol level; is a increased circulating cholesterol level
